# NSC-3323

Organism: Homo sapiens
Source: DGIdb

Targets (6):
- KDM4A (lysine demethylase 4A): DTC
- MAPK1 (mitogen-activated protein kinase 1): DTC
- CBX1 (chromobox 1): DTC
- BAZ2B (bromodomain adjacent to zinc finger domain 2B): DTC
- L3MBTL1 (L3MBTL histone methyl-lysine binding protein 1): DTC
- EHMT2 (euchromatic histone lysine methyltransferase 2): DTC
